LINC01234
Homo sapiens, Enrichr library lncHUB lncRNA Co-Expression

Set type: genes whose expression correlates most with the named gene across public RNA-seq samples
Resource: https://amp.pharm.mssm.edu/lnchub/

Genes (100):
LONP1, PDCD2L, CYP17A1, RNASEH1, BOLA3, GTPBP3, NSDHL, MAGEA12, UBE2S, NCLN, MTFR2, REXO1, TOMM40, MAGEA3, NUP37, MAD2L1, PLOD3, TWNK, DDIAS, PGAM5, DUS3L, TGIF2-RAB5IF, CSAG1, SMARCD1, ABCF2,
NIP7, LYAR, MALSU1, PEDS1, AURKA, GPI, MRGBP, PSME3, EFTUD2, PWP1, MAGEB6, MAGEA11, MAGEA6, AP2A1, DHX37, HSPD1, EMC8, NR5A1, PDCD5, IGF2BP3, MRPS12, CCDC86, DKC1, ORC6, SLC61A1,
KHSRP, ZDHHC19, E2F4, GRIN2D, CYB5B, PLK1, MPV17L2, ZPR1, FASTKD4, HSPE1-MOB4, UBE2C, SCARB1, RBM19, MAGEA1, PUS1, MAMSTR, BRIX1, TUBA1C, CYP11A1, MRPL4, MAGEA2B, EIF2S2, RAB5IF, EIF5A2, NABP2,
TARBP2, TMEM117, AAAS, ZNF280A, ALG3, ZFP64, DDX54, FARSA, CMSS1, NPTX2, NANP, MAGEA2, TRMT6, TPX2, PLBD2, RAN, SMYD5, ADRM1, PUS7, ZNF275, PNO1, HSPE1, GATAD2A, TARS1, TOMM34
